Organism: Mus musculus
Source: miEAA, GO Annotations indirect mature

microRNAs (27):
mmu-miR-1195, mmu-miR-136-5p, mmu-miR-149-5p, mmu-miR-182-5p, mmu-miR-223-3p, mmu-miR-24-3p, mmu-miR-25-3p, mmu-miR-27a-3p, mmu-miR-298-5p, mmu-miR-3084-3p, mmu-miR-3089-5p, mmu-miR-324-3p, mmu-miR-34a-5p, mmu-miR-34b-5p, mmu-miR-34c-5p, mmu-miR-449a-5p, mmu-miR-449b, mmu-miR-449c-5p, mmu-miR-5107-5p, mmu-miR-5135, mmu-miR-541-5p, mmu-miR-665-3p, mmu-miR-706, mmu-miR-709, mmu-miR-7b-5p,
mmu-miR-804, mmu-miR-9-5p

microRNA set: phosphothreonine residue binding (GO:0050816)
